Organism: Drosophila melanogaster
Source: FlyEnrichr library GO Biological Process 2018
Set type: genes annotated to a Gene Ontology biological process

Genes (31):
- Pak (p21-activated kinase)
- comm3 (comm3)
- BI-1 (Bax Inhibitor-1)
- CG14995 (uncharacterized protein)
- BRWD3 (BRWD3)
- rpr (reaper)
- Trf2 (TATA box binding protein-related factor 2)
- DCAF12 (DDB1 and CUL4 associated factor 12)
- IP3K2 (Inositol 1,4,5-triphosphate kinase 2)
- Eip74EF (Ecdysone-induced protein 74EF)
- kto (kohtalo)
- Cam (Calmodulin)
- Idh3b (Isocitrate dehydrogenase 3b)
- hid (head involution defective)
- Atg17 (Autophagy-related 17)
- EcR (Ecdysone receptor)
- Utx (Utx histone demethylase)
- Dark (Death-associated APAF1-related killer)
- rept (reptin)
- l(3)psg2 (lethal (3) persistent salivary gland 2)
- MED24 (Mediator complex subunit 24)
- br (broad)
- Itpr (Inositol 1,4,5,-trisphosphate receptor)
- Mdh2 (Malate dehydrogenase 2)
- l(2)gl (lethal (2) giant larvae)
- heca (headcase)
- bel (belle)
- CG3829 (uncharacterized protein)
- drpr (draper)
- fkh (fork head)
- ctp (cut up)

Set: salivary gland cell autophagic cell death (GO:0035071)
